Organism: Homo sapiens
Source: Harmonizome dataset DISEASES Text-mining Gene-Disease Association Evidence Scores
Set type: disease
Association: gene-disease associations from automated text-mining of biomedical literature
Measurement: association by text-mining

Genes (16):
- RDH11 (retinol dehydrogenase 11)
- TIRAP (TIR domain containing adaptor protein)
- SUCLG2 (succinate-CoA ligase GDP-forming subunit beta)
- SERPING1 (serpin family G member 1)
- CD226 (CD226 molecule)
- WARS1 (tryptophanyl-tRNA synthetase 1)
- EPHA4 (EPH receptor A4)
- HLA-DRB4 (major histocompatibility complex, class II, DR beta 4)
- ERAS (ES cell expressed Ras)
- PER2 (period circadian regulator 2)
- HLA-A (major histocompatibility complex, class I, A)
- DPT (dermatopontin)
- CRP (C-reactive protein)
- HLA-DRB1 (major histocompatibility complex, class II, DR beta 1)
- IFNA2 (interferon alpha 2)
- HLA-B (major histocompatibility complex, class I, B)

Gene list: epiglottitis
An upper respiratory tract disease which involves inflammation of the epiglottis due to infection. Haemophilus influenzae type B is the most common bacterial causative agent, although some cases are attributable to Streptococcus pneumoniae or Streptococcus pyogenes. The infection can cause the epiglottis to either obstruct or completely close off the windpipe. Epiglottitis typically affects children, and is associated with fever, difficulty in swallowing, drooling, hoarseness of voice, and stridor. (Human Disease Ontology, DOID_9398)
